Organism: Escherichia coli K-12 MG1655
Source: iModulonDB, dataset precise815
Method: independent component analysis of an RNA expression compendium
Expression variance explained: 0.05%

Member genes:
- ymdG (b4737): protein YmdG

iModulon: SG_ymdG iModulon
Category: Unknown
